Organism: Homo sapiens
Source: miEAA, NPInter precursor

microRNAs (2):
hsa-mir-148b, hsa-mir-148a

microRNA set: SDHCP4
